# Glycogenosis, Type III. Cori Disease, Debrancher Glycogenosis

Organism: Homo sapiens
Source: SMPDB, Enrichment Map gene sets

Genes (4):
UGT8, GPI, HK1, GUSB

Identifier: SMP0120617
